# loop of Henle development

Organism: Gallus gallus
Source: Gene Ontology annotations
Aspect: biological process
Evidence codes: IEA electronic annotation

The process whose specific outcome is the progression of the loop of Henle over time, from its formation to the mature structure. The loop of Henle is a nephron tubule that connects the proximal convoluted tubule to the distal convoluted tubule.

Genes annotated directly (2):
- DLL1 (delta like canonical Notch ligand 1): involved in, IEA
- JAG1 (jagged canonical Notch ligand 1): involved in, IEA

Further genes annotated to more specific terms (5):
- POU3F3 (POU class 3 homeobox 3)
- AQP1 (aquaporin 1)
- IRX1 (iroquois homeobox 1)
- IRX2 (iroquois homeobox 2)
- A0A8V1A7R6

Identifier: GO:0072070
Synonyms: intermediate tubule development
Parent terms: is a nephron tubule development
Child terms with annotated genes: descending thin limb development (1); specification of loop of Henle identity (3); metanephric loop of Henle development (2)
